Organism: Homo sapiens
Source: Enrichr library DSigDB
Set type: genes related to a drug: targets, kinase assay hits, perturbation signatures and literature links
Resource: http://tanlab.ucdenver.edu/DSigDB/DSigDBv1.0/

Genes (16):
- ABCC4 (ATP binding cassette subfamily C member 4 (PEL blood group))
- ADRB2 (adrenoceptor beta 2)
- AGT (angiotensinogen)
- AR (androgen receptor)
- CYP1A2 (cytochrome P450 family 1 subfamily A member 2)
- CYP2C19 (cytochrome P450 family 2 subfamily C member 19)
- CYP2C9 (cytochrome P450 family 2 subfamily C member 9)
- CYP2D6 (cytochrome P450 family 2 subfamily D member 6 (gene/pseudogene))
- CYP3A4 (cytochrome P450 family 3 subfamily A member 4)
- MRGPRX1 (MAS related GPR family member X1)
- NPPA (natriuretic peptide A)
- NPPB (natriuretic peptide B)
- REN (renin)
- RGS4 (regulator of G protein signaling 4)
- TNF (tumor necrosis factor)
- VASP (vasodilator stimulated phosphoprotein)

Set: alprostadil CTD 00005360
